bZIP68 (AT1G32150) (part 2 of 3)
Arabidopsis thaliana, AGRIS AtRegNet

DAP-seq targets, PMID 27203113, continued:
AT3G09405, AT3G09480, AT3G09540, AT3G09550, AT3G09670, AT3G09690, AT3G09850, AT3G09915, AT3G09930, AT3G10020, AT3G10200, AT3G10250, AT3G10320, AT3G10330, AT3G10350, AT3G10510, AT3G10526, AT3G10580, AT3G10595, AT3G11180, AT3G11320, AT3G11325, AT3G11350, AT3G11402, AT3G11415,
AT3G11420, AT3G11490, AT3G11560, AT3G11580, AT3G11590, AT3G11690, AT3G11770, AT3G11780, AT3G11800, AT3G11860, AT3G11890, AT3G11920, AT3G12030, AT3G12150, AT3G12210, AT3G12340, AT3G12370, AT3G12390, AT3G12502, AT3G12685, AT3G12970, AT3G12981, AT3G13010, AT3G13040, AT3G13130,
AT3G13190, AT3G13310, AT3G13340, AT3G13510, AT3G13525, AT3G13594, AT3G13600, AT3G13670, AT3G13672, AT3G13700, AT3G13740, AT3G13880, AT3G13882, AT3G13950, AT3G13965, AT3G13980, AT3G14060, AT3G14067, AT3G14160, AT3G14172, AT3G14205, AT3G14240, AT3G14250, AT3G14320, AT3G14330,
AT3G14360, AT3G14380, AT3G14430, AT3G14540, AT3G14580, AT3G14595, AT3G14840, AT3G14870, AT3G14890, AT3G14981, AT3G15090, AT3G15110, AT3G15180, AT3G15200, AT3G15220, AT3G15251, AT3G15280, AT3G15357, AT3G15420, AT3G15450, AT3G15520, AT3G15534, AT3G15548, AT3G15604, AT3G15630,
AT3G15640, AT3G15650, AT3G15670, AT3G15830, AT3G15870, AT3G15910, AT3G15935, AT3G16117, AT3G16175, AT3G16180, AT3G16280, AT3G16300, AT3G16330, AT3G16350, AT3G16415, AT3G16760, AT3G16850, AT3G16851, AT3G16940, AT3G17050, AT3G17070, AT3G17100, AT3G17110, AT3G17130, AT3G17152,
AT3G17250, AT3G17365, AT3G17410, AT3G17500, AT3G17520, AT3G17640, AT3G17680, AT3G17750, AT3G17770, AT3G17890, AT3G17950, AT3G18060, AT3G18170, AT3G18350, AT3G18360, AT3G18362, AT3G18430, AT3G18560, AT3G18570, AT3G18600, AT3G18620, AT3G18773, AT3G18860, AT3G18870, AT3G18940,
AT3G18950, AT3G19000, AT3G19030, AT3G19035, AT3G19085, AT3G19274, AT3G19330, AT3G19390, AT3G19430, AT3G19500, AT3G19540, AT3G19615, AT3G19650, AT3G19690, AT3G19890, AT3G19895, AT3G19920, AT3G19970, AT3G20015, AT3G20160, AT3G20170, AT3G20240, AT3G20300, AT3G20340, AT3G20510,
AT3G20640, AT3G20680, AT3G20720, AT3G20800, AT3G20820, AT3G20898, AT3G21140, AT3G21295, AT3G21320, AT3G21460, AT3G21600, AT3G21670, AT3G21781, AT3G22060, AT3G22090, AT3G22100, AT3G22133, AT3G22250, AT3G22270, AT3G22410, AT3G22440, AT3G22490, AT3G22510, AT3G22540, AT3G22550,
AT3G22560, AT3G22690, AT3G22968, AT3G22970, AT3G23080, AT3G23550, AT3G23660, AT3G23690, AT3G23700, AT3G23880, AT3G23900, AT3G23910, AT3G23940, AT3G24180, AT3G24190, AT3G24200, AT3G24240, AT3G24420, AT3G24490, AT3G24517, AT3G24615, AT3G24640, AT3G24715, AT3G24750, AT3G24780,
AT3G24840, AT3G24927, AT3G25160, AT3G25240, AT3G25400, AT3G25410, AT3G25640, AT3G25700, AT3G25870, AT3G25880, AT3G26110, AT3G26134, AT3G26370, AT3G26440, AT3G26510, AT3G26511, AT3G26530, AT3G26730, AT3G26770, AT3G26820, AT3G26872, AT3G26910, AT3G26935, AT3G26960, AT3G27025,
AT3G27090, AT3G27210, AT3G27220, AT3G27250, AT3G27270, AT3G27330, AT3G27360, AT3G27400, AT3G27470, AT3G27570, AT3G27590, AT3G27680, AT3G27809, AT3G27870, AT3G27880, AT3G27910, AT3G27970, AT3G28280, AT3G28310, AT3G28315, AT3G28410, AT3G28430, AT3G28590, AT3G28630, AT3G28690,
AT3G28705, AT3G28918, AT3G28923, AT3G29032, AT3G29033, AT3G29037, AT3G29075, AT3G29110, AT3G29120, AT3G29170, AT3G29220, AT3G29260, AT3G29310, AT3G29430, AT3G29550, AT3G29577, AT3G29630, AT3G29647, AT3G29648, AT3G29660, AT3G29720, AT3G29767, AT3G29778, AT3G29792, AT3G29820,
AT3G30147, AT3G30160, AT3G30170, AT3G30212, AT3G30330, AT3G30391, AT3G30405, AT3G30410, AT3G30411, AT3G30416, AT3G30456, AT3G30460, AT3G30580, AT3G30650, AT3G30703, AT3G30711, AT3G30715, AT3G30737, AT3G30742, AT3G30745, AT3G30748, AT3G30760, AT3G31023, AT3G31367, AT3G31370,
AT3G31460, AT3G31720, AT3G31910, AT3G31955, AT3G32047, AT3G32150, AT3G32383, AT3G32405, AT3G32455, AT3G32465, AT3G32896, AT3G33058, AT3G33118, AT3G33131, AT3G33154, AT3G33157, AT3G33163, AT3G33193, AT3G33205, AT3G33555, AT3G36659, AT3G41762, AT3G41979, AT3G42150, AT3G42174,
AT3G42181, AT3G42380, AT3G42420, AT3G42430, AT3G42432, AT3G42434, AT3G42580, AT3G42590, AT3G42690, AT3G42712, AT3G42725, AT3G42780, AT3G42792, AT3G42794, AT3G42796, AT3G42798, AT3G42924, AT3G43005, AT3G43090, AT3G43110, AT3G43205, AT3G43291, AT3G43320, AT3G43431, AT3G43521,
AT3G43540, AT3G43590, AT3G43654, AT3G43690, AT3G43710, AT3G43740, AT3G43830, AT3G44080, AT3G44115, AT3G44190, AT3G44230, AT3G44270, AT3G44326, AT3G44330, AT3G44370, AT3G44380, AT3G44400, AT3G44420, AT3G44757, AT3G44770, AT3G44810, AT3G44950, AT3G45095, AT3G45180, AT3G45200,
AT3G45230, AT3G45310, AT3G45450, AT3G45460, AT3G45530, AT3G45540, AT3G45620, AT3G45660, AT3G45670, AT3G45730, AT3G45770, AT3G45820, AT3G45851, AT3G45990, AT3G46250, AT3G46260, AT3G46270, AT3G46280, AT3G46450, AT3G46490, AT3G46570, AT3G46700, AT3G46720, AT3G46870, AT3G46890,
AT3G46904, AT3G46911, AT3G47010, AT3G47040, AT3G47160, AT3G47170, AT3G47230, AT3G47280, AT3G47330, AT3G47341, AT3G47490, AT3G47543, AT3G47610, AT3G47660, AT3G47940, AT3G48195, AT3G48240, AT3G48275, AT3G48390, AT3G48400, AT3G48440, AT3G48510, AT3G48515, AT3G48526, AT3G48660,
AT3G48760, AT3G48830, AT3G48940, AT3G48950, AT3G48980, AT3G49051, AT3G49070, AT3G49140, AT3G49150, AT3G49220, AT3G49307, AT3G49310, AT3G49350, AT3G49440, AT3G49630, AT3G49650, AT3G49790, AT3G49796, AT3G49810, AT3G49820, AT3G49840, AT3G49890, AT3G49930, AT3G49950, AT3G50010,
AT3G50020, AT3G50030, AT3G50150, AT3G50190, AT3G50230, AT3G50290, AT3G50340, AT3G50370, AT3G50380, AT3G50580, AT3G50620, AT3G50625, AT3G50651, AT3G50665, AT3G50690, AT3G50790, AT3G50850, AT3G50860, AT3G50895, AT3G50910, AT3G50990, AT3G51000, AT3G51057, AT3G51070, AT3G51120,
AT3G51200, AT3G51250, AT3G51360, AT3G51410, AT3G51440, AT3G51470, AT3G51540, AT3G51560, AT3G51730, AT3G51750, AT3G51890, AT3G51980, AT3G52003, AT3G52030, AT3G52060, AT3G52105, AT3G52110, AT3G52230, AT3G52440, AT3G52470, AT3G52480, AT3G52610, AT3G52670, AT3G52710, AT3G52740,
AT3G52790, AT3G52800, AT3G52830, AT3G52960, AT3G52990, AT3G53040, AT3G53080, AT3G53190, AT3G53294, AT3G53365, AT3G53380, AT3G53400, AT3G53402, AT3G53470, AT3G53550, AT3G53580, AT3G53611, AT3G53650, AT3G53670, AT3G53680, AT3G53830, AT3G53850, AT3G53950, AT3G53960, AT3G54000,
AT3G54130, AT3G54360, AT3G54390, AT3G54440, AT3G54460, AT3G54500, AT3G54750, AT3G54760, AT3G54790, AT3G54802, AT3G54804, AT3G54940, AT3G55240, AT3G55390, AT3G55430, AT3G55540, AT3G55570, AT3G55573, AT3G55640, AT3G55840, AT3G55940, AT3G55960, AT3G56030, AT3G56050, AT3G56085,
AT3G56140, AT3G56275, AT3G56300, AT3G56310, AT3G56330, AT3G56360, AT3G56370, AT3G56570, AT3G56580, AT3G56600, AT3G56750, AT3G56760, AT3G56810, AT3G57010, AT3G57062, AT3G57170, AT3G57400, AT3G57420, AT3G57540, AT3G57620, AT3G57830, AT3G57880, AT3G57890, AT3G57900, AT3G57970,
AT3G57990, AT3G58030, AT3G58060, AT3G58140, AT3G58193, AT3G58200, AT3G58210, AT3G58240, AT3G58260, AT3G58320, AT3G58330, AT3G58370, AT3G58450, AT3G58510, AT3G58630, AT3G58640, AT3G58720, AT3G58795, AT3G58830, AT3G58890, AT3G58960, AT3G58980, AT3G59020, AT3G59052, AT3G59120,
AT3G59200, AT3G59300, AT3G59390, AT3G59470, AT3G59480, AT3G59490, AT3G59500, AT3G59580, AT3G59670, AT3G59765, AT3G59850, AT3G59940, AT3G60040, AT3G60080, AT3G60090, AT3G60200, AT3G60238, AT3G60310, AT3G60490, AT3G60510, AT3G60520, AT3G60540, AT3G60590, AT3G60680, AT3G60690,
AT3G60760, AT3G60780, AT3G61010, AT3G61160, AT3G61260, AT3G61270, AT3G61290, AT3G61300, AT3G61420, AT3G61490, AT3G61560, AT3G61670, AT3G61690, AT3G61820, AT3G61826, AT3G61840, AT3G61870, AT3G61900, AT3G61930, AT3G61960, AT3G62060, AT3G62080, AT3G62097, AT3G62110, AT3G62160,
AT3G62220, AT3G62240, AT3G62260, AT3G62310, AT3G62422, AT3G62529, AT3G62570, AT3G62590, AT3G62820, AT3G62950, AT3G62970, AT3G62988, AT3G62990, AT3G63020, AT3G63040, AT3G63210, AT3G63220, AT3G63233, AT3G63290, AT3G63340, AT3G63480, AT3G63540, AT4G00030, AT4G00085, AT4G00090,
AT4G00225, AT4G00238, AT4G00300, AT4G00305, AT4G00342, AT4G00695, AT4G00700, AT4G00750, AT4G00752, AT4G00755, AT4G00780, AT4G00810, AT4G00840, AT4G00870, AT4G00905, AT4G00990, AT4G01090, AT4G01110, AT4G01245, AT4G01328, AT4G01505, AT4G01530, AT4G01533, AT4G01671, AT4G01730,
AT4G01780, AT4G01810, AT4G01860, AT4G01865, AT4G01870, AT4G01883, AT4G01915, AT4G01925, AT4G01930, AT4G01935, AT4G02005, AT4G02100, AT4G02110, AT4G02320, AT4G02360, AT4G02450, AT4G02540, AT4G02550, AT4G02655, AT4G02660, AT4G02690, AT4G02740, AT4G02860, AT4G02940, AT4G02950,
AT4G03010, AT4G03020, AT4G03100, AT4G03150, AT4G03300, AT4G03340, AT4G03380, AT4G03420, AT4G03437, AT4G03470, AT4G03490, AT4G03600, AT4G03760, AT4G03800, AT4G03827, AT4G03830, AT4G04175, AT4G04260, AT4G04293, AT4G04313, AT4G04550, AT4G04560, AT4G04630, AT4G04632, AT4G04653,
AT4G04692, AT4G04790, AT4G04957, AT4G05071, AT4G05150, AT4G05360, AT4G05470, AT4G05475, AT4G06477, AT4G06479, AT4G06498, AT4G06500, AT4G06522, AT4G06525, AT4G06526, AT4G06529, AT4G06534, AT4G06538, AT4G06548, AT4G06565, AT4G06571, AT4G06579, AT4G06597, AT4G06627, AT4G06636,
AT4G06639, AT4G06648, AT4G06650, AT4G06654, AT4G06658, AT4G06660, AT4G06680, AT4G06686, AT4G06700, AT4G06701, AT4G07334, AT4G07408, AT4G07452, AT4G07460, AT4G07495, AT4G07521, AT4G07583, AT4G07736, AT4G07742, AT4G07747, AT4G07770, AT4G07915, AT4G07931, AT4G07932, AT4G07935,
AT4G07943, AT4G07944, AT4G07946, AT4G07970, AT4G08022, AT4G08033, AT4G08073, AT4G08101, AT4G08190, AT4G08230, AT4G08240, AT4G08263, AT4G08330, AT4G08340, AT4G08395, AT4G08406, AT4G08450, AT4G08540, AT4G08596, AT4G08650, AT4G08660, AT4G08780, AT4G08868, AT4G08876, AT4G08895,
AT4G08949, AT4G08967, AT4G08970, AT4G09060, AT4G09100, AT4G09120, AT4G09160, AT4G09432, AT4G09452, AT4G09587, AT4G09620, AT4G09630, AT4G09647, AT4G09745, AT4G09780, AT4G09830, AT4G09850, AT4G09860, AT4G09890, AT4G09920, AT4G10080, AT4G10150, AT4G10320, AT4G10370, AT4G10465,
AT4G10500, AT4G10507, AT4G10510, AT4G10540, AT4G10730, AT4G10750, AT4G10820, AT4G10940, AT4G10955, AT4G10970, AT4G11175, AT4G11300, AT4G11320, AT4G11350, AT4G11380, AT4G11390, AT4G11570, AT4G11670, AT4G11730, AT4G11845, AT4G11910, AT4G11990, AT4G12005, AT4G12050, AT4G12065,
AT4G12100, AT4G12130, AT4G12160, AT4G12170, AT4G12270, AT4G12290, AT4G12370, AT4G12432, AT4G12670, AT4G12680, AT4G12690, AT4G12700, AT4G12780, AT4G12980, AT4G13010, AT4G13180, AT4G13245, AT4G13266, AT4G13400, AT4G13505, AT4G13530, AT4G13580, AT4G13710, AT4G13840, AT4G13970,
AT4G14020, AT4G14060, AT4G14160, AT4G14270, AT4G14280, AT4G14310, AT4G14315, AT4G14358, AT4G14368, AT4G14403, AT4G14420, AT4G14500, AT4G14620, AT4G14622, AT4G14720, AT4G14730, AT4G14740, AT4G14805, AT4G14900, AT4G15120, AT4G15140, AT4G15260, AT4G15270, AT4G15390, AT4G15430,
AT4G15470, AT4G15475, AT4G15620, AT4G15720, AT4G15740, AT4G15750, AT4G15955, AT4G15960, AT4G15980, AT4G16060, AT4G16146, AT4G16155, AT4G16190, AT4G16260, AT4G16330, AT4G16380, AT4G16451, AT4G16460, AT4G16470, AT4G16490, AT4G16500, AT4G16540, AT4G16550, AT4G16630, AT4G16640,
AT4G16650, AT4G16660, AT4G16680, AT4G16745, AT4G16770, AT4G16790, AT4G16810, AT4G16935, AT4G17000, AT4G17080, AT4G17100, AT4G17280, AT4G17310, AT4G17410, AT4G17440, AT4G17560, AT4G17670, AT4G17690, AT4G17718, AT4G17765, AT4G17800, AT4G17810, AT4G17975, AT4G18000, AT4G18030,
AT4G18070, AT4G18090, AT4G18220, AT4G18230, AT4G18340, AT4G18570, AT4G18580, AT4G18650, AT4G18660, AT4G18680, AT4G18690, AT4G18692, AT4G18815, AT4G18820, AT4G18920, AT4G18940, AT4G18950, AT4G19090, AT4G19140, AT4G19190, AT4G19220, AT4G19239, AT4G19380, AT4G19420, AT4G19500,
AT4G19530, AT4G19550, AT4G19610, AT4G19760, AT4G19800, AT4G19950, AT4G20040, AT4G20200, AT4G20230, AT4G20250, AT4G20320, AT4G20450, AT4G20700, AT4G20730, AT4G20760, AT4G20800, AT4G20830, AT4G20840, AT4G21020, AT4G21260, AT4G21437, AT4G21445, AT4G21580, AT4G21650, AT4G21902,
AT4G21903, AT4G21926, AT4G21930, AT4G22217, AT4G22240, AT4G22265, AT4G22290, AT4G22485, AT4G22592, AT4G22610, AT4G22730, AT4G22760, AT4G22820, AT4G23030, AT4G23040, AT4G23050, AT4G23420, AT4G23490, AT4G23510, AT4G23530, AT4G23670, AT4G23680, AT4G23910, AT4G24015, AT4G24050,
AT4G24060, AT4G24090, AT4G24100, AT4G24110, AT4G24140, AT4G24200, AT4G24204, AT4G24231, AT4G24480, AT4G24550, AT4G24700, AT4G24760, AT4G24780, AT4G24790, AT4G24805, AT4G24920, AT4G25170, AT4G25260, AT4G25320, AT4G25580, AT4G25620, AT4G25690, AT4G25870, AT4G25930, AT4G26005,
AT4G26120, AT4G26210, AT4G26255, AT4G26385, AT4G26410, AT4G26450, AT4G26542, AT4G26630, AT4G26810, AT4G26820, AT4G26870, AT4G26910, AT4G26980, AT4G27290, AT4G27415, AT4G27450, AT4G27510, AT4G27530, AT4G27657, AT4G27660, AT4G27720, AT4G27840, AT4G27852, AT4G27980, AT4G28010,
AT4G28025, AT4G28080, AT4G28140, AT4G28260, AT4G28330, AT4G28570, AT4G28703, AT4G28800, AT4G28830, AT4G29020, AT4G29070, AT4G29103, AT4G29200, AT4G29310, AT4G29360, AT4G29390, AT4G29400, AT4G29440, AT4G29590, AT4G29600, AT4G29610, AT4G29620, AT4G29780, AT4G29905, AT4G29950,
AT4G29960, AT4G29980, AT4G30030, AT4G30040, AT4G30060, AT4G30150, AT4G30170, AT4G30250, AT4G30320, AT4G30350, AT4G30410, AT4G30450, AT4G30470, AT4G30490, AT4G30540, AT4G30620, AT4G30780, AT4G30790, AT4G30830, AT4G30993, AT4G31010, AT4G31020, AT4G31080, AT4G31115, AT4G31170,
AT4G31180, AT4G31270, AT4G31310, AT4G31330, AT4G31340, AT4G31510, AT4G31570, AT4G31620, AT4G31790, AT4G31880, AT4G31960, AT4G32020, AT4G32030, AT4G32050, AT4G32080, AT4G32090, AT4G32100, AT4G32105, AT4G32285, AT4G32290, AT4G32295, AT4G32330, AT4G32360, AT4G32480, AT4G32630,
AT4G32640, AT4G32670, AT4G32760, AT4G32765, AT4G32860, AT4G32870, AT4G32920, AT4G32950, AT4G33040, AT4G33080, AT4G33150, AT4G33170, AT4G33290, AT4G33420, AT4G33467, AT4G33540, AT4G33550, AT4G33660, AT4G33700, AT4G33810, AT4G33820, AT4G33905, AT4G33920, AT4G33980, AT4G34035,
AT4G34220, AT4G34290, AT4G34320, AT4G34480, AT4G34500, AT4G34630, AT4G34920, AT4G34930, AT4G35070, AT4G35080, AT4G35120, AT4G35130, AT4G35150, AT4G35160, AT4G35170, AT4G35240, AT4G35335, AT4G35510, AT4G35670, AT4G35690, AT4G35710, AT4G35720, AT4G35785, AT4G35850, AT4G35870,
AT4G36010, AT4G36105, AT4G36180, AT4G36268, AT4G36515, AT4G36600, AT4G36610, AT4G36700, AT4G36770, AT4G36820, AT4G36850, AT4G36860, AT4G36988, AT4G37175, AT4G37220, AT4G37240, AT4G37250, AT4G37380, AT4G37409, AT4G37420, AT4G37480, AT4G37690, AT4G37895, AT4G37900, AT4G37950,
AT4G38060, AT4G38070, AT4G38215, AT4G38250, AT4G38330, AT4G38340, AT4G38370, AT4G38401, AT4G38490, AT4G38495, AT4G38520, AT4G38670, AT4G38700, AT4G38760, AT4G38810, AT4G38900, AT4G38932, AT4G38950, AT4G39040, AT4G39050, AT4G39130, AT4G39140, AT4G39230, AT4G39240, AT4G39360,
AT4G39420, AT4G39560, AT4G39610, AT4G39700, AT4G39720, AT4G39760, AT4G39780, AT4G39790, AT4G39838, AT4G39860, AT4G39930, AT4G39952, AT4G39985, AT4G39986, AT4G40011, AT4G40070, AT5G01030, AT5G01050, AT5G01075, AT5G01200, AT5G01210, AT5G01250, AT5G01260, AT5G01300, AT5G01320,
AT5G01350, AT5G01380, AT5G01390, AT5G01420, AT5G01480, AT5G01660, AT5G01670, AT5G01715, AT5G01734, AT5G01740, AT5G01750, AT5G01850, AT5G01881, AT5G01950, AT5G02021, AT5G02070, AT5G02090, AT5G02160, AT5G02220, AT5G02280, AT5G02430, AT5G02460, AT5G02530, AT5G02550, AT5G02570,
AT5G02580, AT5G02660, AT5G02811, AT5G02950, AT5G02960, AT5G02970, AT5G03000, AT5G03140, AT5G03220, AT5G03230, AT5G03250, AT5G03285, AT5G03320, AT5G03330, AT5G03360, AT5G03370, AT5G03380, AT5G03490, AT5G03590, AT5G03660, AT5G03890, AT5G03905, AT5G03980, AT5G04000, AT5G04010,
AT5G04060, AT5G04090, AT5G04120, AT5G04250, AT5G04270, AT5G04310, AT5G04460, AT5G04760, AT5G04860, AT5G04880, AT5G04920, AT5G04960, AT5G05140, AT5G05190, AT5G05200, AT5G05220, AT5G05230, AT5G05250, AT5G05280, AT5G05282, AT5G05320, AT5G05330, AT5G05350, AT5G05400, AT5G05570,
AT5G05600, AT5G05750, AT5G05840, AT5G05965, AT5G06043, AT5G06220, AT5G06470, AT5G06490, AT5G06520, AT5G06540, AT5G06560, AT5G06570, AT5G06580, AT5G06670, AT5G06740, AT5G06980, AT5G06990, AT5G07020, AT5G07030, AT5G07040, AT5G07090, AT5G07170, AT5G07310, AT5G07360, AT5G07410,
AT5G07640, AT5G07675, AT5G07685, AT5G07740, AT5G07970, AT5G08139, AT5G08230, AT5G08240, AT5G08430, AT5G08505, AT5G08510, AT5G08570, AT5G09513, AT5G09620, AT5G09720, AT5G09760, AT5G09840, AT5G09890, AT5G09960, AT5G10040, AT5G10070, AT5G10110, AT5G10150, AT5G10190, AT5G10278,
AT5G10340, AT5G10390, AT5G10400, AT5G10410, AT5G10504, AT5G10580, AT5G10730, AT5G10740, AT5G10760, AT5G10770, AT5G10980, AT5G10990, AT5G11070, AT5G11090, AT5G11420, AT5G11460, AT5G11500, AT5G11550, AT5G11560, AT5G11580, AT5G11620, AT5G11700, AT5G11720, AT5G11730, AT5G11810,
AT5G11840, AT5G11930, AT5G11940, AT5G11960, AT5G11990, AT5G12043, AT5G12085, AT5G12120, AT5G12150, AT5G12220, AT5G12270, AT5G12340, AT5G12410, AT5G12940, AT5G13090, AT5G13100, AT5G13140, AT5G13240, AT5G13250, AT5G13260, AT5G13920, AT5G13970, AT5G14120, AT5G14260, AT5G14280,
AT5G14370, AT5G14450, AT5G14470, AT5G14480, AT5G14500, AT5G14590, AT5G14690, AT5G14700, AT5G14710, AT5G14730, AT5G14980, AT5G15000, AT5G15120, AT5G15140, AT5G15175, AT5G15190, AT5G15430, AT5G15500, AT5G15510, AT5G15570, AT5G15620, AT5G15670, AT5G15790, AT5G15810, AT5G15910,
AT5G15950, AT5G16010, AT5G16030, AT5G16110, AT5G16120, AT5G16200, AT5G16210, AT5G16340, AT5G16410, AT5G16460, AT5G16810, AT5G16860, AT5G16980, AT5G16990, AT5G17040, AT5G17160, AT5G17165, AT5G17233, AT5G17262, AT5G17350, AT5G17440, AT5G17460, AT5G17540, AT5G17670, AT5G17700,
AT5G17750, AT5G17795, AT5G17950, AT5G17960, AT5G17980, AT5G18180, AT5G18310, AT5G18320, AT5G18340, AT5G18350, AT5G18407, AT5G18420, AT5G18450, AT5G18460, AT5G18470, AT5G18525, AT5G18550, AT5G18600, AT5G18610, AT5G18630, AT5G18740, AT5G18850, AT5G18900, AT5G18920, AT5G18940,
AT5G18980, AT5G19090, AT5G19110, AT5G19120, AT5G19270, AT5G19300, AT5G19340, AT5G19390, AT5G19440, AT5G19510, AT5G19570, AT5G19940, AT5G19970, AT5G20165, AT5G20190, AT5G20550, AT5G20600, AT5G20700, AT5G20740, AT5G20760, AT5G20860, AT5G21100, AT5G21105, AT5G21110, AT5G21130,
AT5G21222, AT5G21280, AT5G21378, AT5G21940, AT5G21960, AT5G21970, AT5G22080, AT5G22090, AT5G22160, AT5G22170, AT5G22180, AT5G22280, AT5G22355, AT5G22390, AT5G22400, AT5G22450, AT5G22470, AT5G22550, AT5G22580, AT5G22700, AT5G22730, AT5G22760, AT5G22788, AT5G22820, AT5G22920,
AT5G22930, AT5G23170, AT5G23180, AT5G23250, AT5G23280, AT5G23330, AT5G23350, AT5G23470, AT5G23510, AT5G23650, AT5G23665, AT5G23850, AT5G23870, AT5G23890, AT5G23930, AT5G23950, AT5G24000, AT5G24060, AT5G24100, AT5G24130, AT5G24155, AT5G24170, AT5G24205, AT5G24210, AT5G24220,
AT5G24370, AT5G24430, AT5G24580, AT5G24680, AT5G24690, AT5G24710, AT5G24750, AT5G24810, AT5G24880, AT5G24940, AT5G24970, AT5G25080, AT5G25100, AT5G25240, AT5G25265, AT5G25280, AT5G25340, AT5G25440, AT5G25500, AT5G25550, AT5G25560, AT5G25615, AT5G25625, AT5G25930, AT5G25940,
AT5G26010, AT5G26080, AT5G26286, AT5G26600, AT5G26630, AT5G26700, AT5G26848, AT5G26990, AT5G27010, AT5G27020, AT5G27043, AT5G27238, AT5G27247, AT5G27280, AT5G27460, AT5G27690, AT5G27760, AT5G27800, AT5G27870, AT5G27885, AT5G27902, AT5G27920, AT5G27944, AT5G27970, AT5G28053,
AT5G28056, AT5G28060, AT5G28143, AT5G28145, AT5G28160, AT5G28200, AT5G28253, AT5G28262, AT5G28280, AT5G28300, AT5G28400, AT5G28463, AT5G28466, AT5G28470, AT5G28500, AT5G28515, AT5G28520, AT5G28600, AT5G28615, AT5G28620, AT5G28635, AT5G28642, AT5G28660, AT5G28667, AT5G28675,
AT5G28740, AT5G28765, AT5G28865, AT5G28897, AT5G28926, AT5G29024, AT5G29029, AT5G29060, AT5G29070, AT5G29090, AT5G29210, AT5G29560, AT5G29577, AT5G29629, AT5G30545, AT5G30584, AT5G30628, AT5G30852, AT5G30942, AT5G31962, AT5G32471, AT5G32597, AT5G32610, AT5G32690, AT5G32925,
AT5G33253, AT5G33270, AT5G33300, AT5G33306, AT5G33390, AT5G33399, AT5G33406, AT5G33421, AT5G33441, AT5G33533, AT5G33624, AT5G34460, AT5G34728, AT5G34749, AT5G34839, AT5G34854, AT5G34859, AT5G34860, AT5G34871, AT5G34880, AT5G35045, AT5G35069, AT5G35070, AT5G35100, AT5G35111,
AT5G35200, AT5G35205, AT5G35310, AT5G35370, AT5G35420, AT5G35450, AT5G35460, AT5G35540, AT5G35555, AT5G35580, AT5G35602, AT5G35660, AT5G35760, AT5G35860, AT5G35932, AT5G35965, AT5G36160, AT5G36200, AT5G36210, AT5G36293, AT5G36310, AT5G37010, AT5G37160, AT5G37210, AT5G37250,
AT5G37351, AT5G37381, AT5G37430, AT5G37470, AT5G37490, AT5G37540, AT5G37550, AT5G37560, AT5G37590, AT5G37620, AT5G37670, AT5G37710, AT5G37910, AT5G37950, AT5G38000, AT5G38200, AT5G38275, AT5G38460, AT5G38520, AT5G38610, AT5G38670, AT5G38680, AT5G38790, AT5G38910, AT5G38990,
AT5G39000, AT5G39030, AT5G39090, AT5G39240, AT5G39350, AT5G39520, AT5G39530, AT5G39535, AT5G39560, AT5G39570, AT5G39581, AT5G39730, AT5G39770, AT5G40290, AT5G40320, AT5G40340, AT5G40348, AT5G40382, AT5G40470, AT5G40490, AT5G40500, AT5G40590, AT5G40670, AT5G40690, AT5G40790,
AT5G40800, AT5G40860, AT5G41060, AT5G41071, AT5G41130, AT5G41170, AT5G41310, AT5G41330, AT5G41400, AT5G41450, AT5G41460, AT5G41580, AT5G41761, AT5G41774, AT5G41835, AT5G41840, AT5G41890, AT5G41900, AT5G42050, AT5G42092, AT5G42110, AT5G42280, AT5G42290, AT5G42440, AT5G42510,
AT5G42570, AT5G42610, AT5G42677, AT5G42720, AT5G42825, AT5G42950, AT5G42955, AT5G42960, AT5G42965, AT5G43000, AT5G43030, AT5G43040, AT5G43066, AT5G43100, AT5G43150, AT5G43400, AT5G43535, AT5G43540, AT5G43710, AT5G43770, AT5G43830, AT5G43870, AT5G43930, AT5G44020, AT5G44050,
AT5G44060, AT5G44255, AT5G44260, AT5G44310, AT5G44380, AT5G44590, AT5G44820, AT5G44860, AT5G45116, AT5G45200, AT5G45280, AT5G45290, AT5G45350, AT5G45428, AT5G45475, AT5G45510, AT5G45540, AT5G45560, AT5G45580, AT5G45630, AT5G45660, AT5G45690, AT5G45745, AT5G45790, AT5G45840,
AT5G46013, AT5G46390, AT5G46610, AT5G46640, AT5G46670, AT5G46870, AT5G46871, AT5G46874, AT5G46890, AT5G46910, AT5G47050, AT5G47180, AT5G47225, AT5G47380, AT5G47400, AT5G47420, AT5G47540, AT5G47550, AT5G47590, AT5G47635, AT5G47660, AT5G47790, AT5G47800, AT5G47830, AT5G47920,
AT5G47930, AT5G47980, AT5G48270, AT5G48320, AT5G48340, AT5G48430, AT5G48540, AT5G48560, AT5G48610, AT5G48655, AT5G48970, AT5G49040, AT5G49100, AT5G49110, AT5G49120, AT5G49130, AT5G49138, AT5G49280, AT5G49301, AT5G49320, AT5G49350, AT5G49370, AT5G49420, AT5G49560, AT5G49680
